cell cortex
Aspergillus nidulans FGSC A4, Gene Ontology annotations

The region of a cell that lies just beneath the plasma membrane and often, but not always, contains a network of actin filaments and associated proteins.

Identifier: GO:0005938
Parent terms: is a cytoplasm; part of cell periphery
Child terms with annotated genes: polarisome (1); exocyst (9); septin ring (11); cortical cytoskeleton (48); septin complex (6); cleavage apparatus septin structure (4); cortical endoplasmic reticulum (15); endocytic patch (33); cortical dynamic polarity patch (2); cell cortex region (20)
Aspect: cellular component
Evidence codes: IBA biological aspect of ancestor; IDA direct assay; IEA electronic annotation; ISS sequence or structural similarity

Genes annotated directly (8):
- apsA (protein apsA): is active in, IBA | located in, IEA; ISS PMID:16105883
- ANIA_07077 (uncharacterized protein): colocalizes with, IDA PMID:19443549
- ANIA_03841 (putative phosphoinositide phosphatase (Sac1)): is active in, IEA
- ANIA_03931 (protein pilB): located in, IDA PMID:20693301
- ANIA_10756 (TORC2 complex subunit TSC11): is active in, IEA
- ANIA_05829 (putative nuclear migration protein): is active in, IBA | located in, IEA
- ANIA_04615 (protein surG): located in, IDA PMID:20693301
- rhoC: is active in, IEA

Genes annotated directly: located in, IEA (11):
ANIA_05529 ANIA_07030 ANIA_07289 ANIA_08270 aspA aspB aspC aspE cdc42 mesA sepA

Genes annotated directly: is active in, IBA (15):
- ANIA_00673 (actin-related protein 2)
- ANIA_01025 (putative Rho GTPase activator Rga)
- ANIA_01097 (protein nnk1)
- ANIA_02101 (protein migA)
- ANIA_03746 (putative Rho GTPase activator (Bem2))
- ANIA_04998 (protein gapA)
- ANIA_05116 (tubulin-folding cofactor B)
- ANIA_05787 (GTPase-activating protein BEM3)
- ANIA_06347 (protein stk26)
- ANIA_07650 (putative Rho GTPase activator (Sac7))
- ANIA_09463 (putative Ras GTPase activating protein)
- kfsA (protein kfsA)
- nudA (dynein heavy chain)
- pfy1 (profilin)
- rgd1 (putative Rho GTPase activator (Rgd1))

Further genes annotated to more specific terms (83):
- acnA
- ANIA_00134 (protein arginine N-methyltransferase)
- ANIA_00140 (actin-related protein 3)
- ANIA_00184 (GMF family protein)
- ANIA_00317 (EF hand domain protein)
- ANIA_00462 (GTP-Rho binding exocyst subunit SEC3)
- ANIA_00605 (phosphatidate phosphatase App1 family protein)
- ANIA_01002 (exocyst subunit SEC5)
- ANIA_01331 (SUR7/PalI family protein)
- ANIA_01382 (ICE2 family protein)
- ANIA_01462 (cytoskeletal protein-binding protein SLA1)
- ANIA_01768 (uncharacterized protein)
- ANIA_01988 (SNARE-binding exocyst subunit SEC6)
- ANIA_02215 (GRAM and VASt domain-containing protein)
- ANIA_02317 (cofilin)
- ANIA_02477 (anoctamin family protein)
- ANIA_02516 (amphiphysin)
- ANIA_02756 (protein slaB)
- ANIA_03090 (guanine nucleotide-binding protein subunit alpha ganA)
- ANIA_03424 (oxysterol-binding protein related protein OSH3)
- ANIA_03691 (putative AAA family ATPase)
- ANIA_03732 (DUF2013 domain-containing protein)
- ANIA_03807 (OSBP family protein)
- ANIA_03815 (protein spaA)
- ANIA_04085 (protein phosphatase 2A structural subunit TPD3)
- ANIA_04168 (SYLF and SH3 domain-containing protein)
- ANIA_04208 (putative sterol o-acyltransferase (APE2))
- ANIA_04406 (putative integral ER membrane protein Scs2)
- ANIA_04463 (clathrin heavy chain)
- ANIA_04706 (type II myosin)
- ANIA_04919 (actin-related protein 2/3 complex subunit 5 family protein)
- ANIA_04963 (formin-binding protein HOF1)
- ANIA_04992 (phospholipid:diacylglycerol acyltransferase)
- ANIA_05213 (SUR7/PalI family protein)
- ANIA_05217 (lipid-binding protein pilA)
- ANIA_05686 (tropomyosin tpmA)
- ANIA_05778 (WD40 repeat domain-containing protein)
- ANIA_05950 (putative AP-2 adaptor complex subunit beta)
- ANIA_06053 (serine/threonine protein kinase)
- ANIA_06288 (protein mobA)
- ANIA_06341 (coronin)
- ANIA_06493 (Rab GTPase-binding exocyst subunit SEC15)
- ANIA_06732 (putative cytokinesis EF-hand protein Cdc4)
- ANIA_07165 (anoctamin family protein)
- ANIA_07571 (Mechanosensitive ion channel family)
- ANIA_07576 (GTPase-activating protein LRG1)
- ANIA_07707 (alpha-actinin, sarcomeric (f-actin cross linking protein))
- ANIA_07760 (BAR and SH3 domain-containing protein)
- ANIA_08065 (actin-related protein 2/3 complex subunit 3)
- ANIA_08698 (actin-related protein 2/3 complex subunit 4 family protein)
- ANIA_08751 (serine/threonine-protein kinase sidB)
- ANIA_08831 (amphiphysin-like protein RVS161)
- ANIA_08879 (exocyst subunit SEC10)
- ANIA_09149 (putative membrane bound C2 domain protein (vp115))
- ANIA_10061 (exocyst complex component Sec10 family protein)
- ANIA_10288 (uncharacterized protein)
- ANIA_10714 (phosphatidate phosphatase App1 family protein)
- ANIA_10942 (WD40 repeat domain-containing protein)
- ANIA_10980 (uncharacterized protein)
- ANIA_11007 (exocyst subunit SEC8)
- ANIA_11104 (WASP family protein)
- ANIA_11139 (uncharacterized protein)
- aspD (septin CDC10)
- bimG
- bud4 (protein bud4)
- cap1
- cap2 (F-actin-capping protein subunit beta)
- capA (adenylate cyclase-binding protein)
- cdcA (phosphoprotein phosphatase CDC14)
- end3 (cytoskeletal adaptor protein SagA)
- exo70
- exo84
- kin1 (protein kin1)
- klpA
- myoA
- nap1 (histone chaperone NAP1)
- pan1 (actin cytoskeleton-regulatory complex protein PAN1)
- sac6 (fimbrin)
- sec24
- sey1 (dynamin-like GTPase SEY1)
- sfh5 (protein sfh5)
- sumO (SUMO family protein SMT3)
- teaA (protein teaA)
